Ganglion cells, Retina
Danio rerio, singleCellBase

Subtypes: Retinal ganglion cells
Papers: Gene regulatory networks controlling vertebrate retinal regeneration
Tissue: Retina

Markers, PMID 33004674 (12):
- rbfox3a (RNA binding fox-1 homolog 3a)
- rbpms (RNA binding protein, mRNA processing factor)
- pou4f2 (POU class 4 homeobox 2)
- isl2a (ISL LIM homeobox 2a)
- pou4f3 (POU class 4 homeobox 3)
- pou4f1 (POU class 4 homeobox 1)
- sncgb (synuclein, gamma b (breast cancer-specific protein 1))
- thy1 (Thy-1 cell surface antigen)
- ebf3a (EBF transcription factor 3a)
- sncga (synuclein, gamma a)
- isl2b (ISL LIM homeobox 2b)
- rbfox3b (RNA binding fox-1 homolog 3b)
